# UDP-N-acetylglucosamine transmembrane transporter activity

Organism: Caenorhabditis elegans
Source: Gene Ontology annotations
Aspect: molecular function
Evidence codes: IBA biological aspect of ancestor; IDA direct assay

Enables the transfer of a UDP-N-acetylglucosamine from one side of a membrane to the other. N-acetylglucosamine is a substance composed of N-acetylglucosamine, a common structural unit of oligosaccharides, in glycosidic linkage with uridine diphosphate.

Genes annotated directly (5):
- nstp-1 (UAA transporter): enables, IBA
- nstp-2 (UDP-xylose and UDP-N-acetylglucosamine transporter): enables, IBA
- nstp-4 (UDP-N-acetylglucosamine/UDP-N-acetylgalactosaminetransporter nstp-4): enables, IDA PMID:17060606
- sqv-7 (UDP-sugar transporter sqv-7): enables, IBA
- srf-3 (UDP-galactose/UDP-N-acetylglucosamine transporter srf-3): enables, IDA PMID:15123614

Identifier: GO:0005462
Parent terms: is a pyrimidine nucleotide-sugar transmembrane transporter activity
